microRNA set: GO0006986 response to unfolded protein
Species: Homo sapiens
Database: miEAA, miRWalk GO mature

microRNAs (86):
hsa-miR-15b-5p, hsa-miR-22-3p, hsa-miR-455-3p, hsa-miR-19b-3p, hsa-miR-215-5p, hsa-mir-31, hsa-miR-30a-5p, hsa-miR-92a-3p, hsa-miR-361-5p, hsa-miR-124-3p, hsa-miR-1301-3p, hsa-miR-183-5p, hsa-miR-373-3p, hsa-miR-1226-3p, hsa-miR-26a-5p, hsa-miR-192-5p, hsa-miR-98-5p, hsa-miR-130b-5p, hsa-miR-214-3p, hsa-miR-25-3p, hsa-miR-149-5p, hsa-miR-320a-3p, hsa-miR-425-3p, hsa-let-7b-5p, hsa-miR-146b-5p,
hsa-miR-484, hsa-miR-221-3p, hsa-miR-940, hsa-miR-10a-5p, hsa-miR-331-3p, hsa-miR-18a-3p, hsa-miR-425-5p, hsa-miR-151a-5p, hsa-miR-328-3p, hsa-miR-103a-3p, hsa-miR-501-5p, hsa-miR-615-3p, hsa-miR-21-5p, hsa-miR-10b-5p, hsa-miR-760, hsa-miR-375-3p, hsa-miR-186-5p, hsa-miR-423-3p, hsa-miR-296-3p, hsa-miR-30e-5p, hsa-miR-181d-5p, hsa-miR-3943, hsa-miR-93-5p, hsa-miR-197-3p, hsa-miR-330-5p,
hsa-miR-744-5p, hsa-miR-34a-5p, hsa-miR-148b-3p, hsa-miR-204-5p, hsa-miR-23a-3p, hsa-miR-26b-5p, hsa-miR-942-5p, hsa-miR-877-5p, hsa-miR-324-3p, hsa-miR-148a-3p, hsa-miR-125b-5p, hsa-miR-93-3p, hsa-miR-378a-3p, hsa-miR-106b-5p, hsa-miR-505-3p, hsa-miR-193b-3p, hsa-miR-652-3p, hsa-miR-185-5p, hsa-miR-324-5p, hsa-miR-17-5p, hsa-miR-122-5p, hsa-miR-30c-5p, hsa-miR-92b-3p, hsa-miR-155-5p, hsa-miR-339-5p,
hsa-miR-877-3p, hsa-miR-326, hsa-miR-222-3p, hsa-miR-335-5p, hsa-miR-378a-5p, hsa-miR-16-5p, hsa-miR-1-3p, hsa-miR-30d-5p, hsa-miR-421, hsa-miR-142-3p, hsa-miR-1296-5p
